Peptidase C1A, papain C-terminal
Homo sapiens, Harmonizome dataset InterPro Predicted Protein Domain Annotations

Link: https://www.ebi.ac.uk/interpro/entry/IPR000668
Set type: protein domain
Association: protein-protein domain associations by sequence similarity to domain signatures
Measurement: association by computational motif search

Genes (13):
CTSB, CTSC, CTSF, CTSH, CTSK, CTSL, CTSO, CTSS, CTSV, CTSW, CTSZ, TINAG, TINAGL1
